Relations of Homo sapiens SLC30A10 in MSigDB transcription factor motif sets, through Pathway Commons

SLC30A10 has its expression controlled by MYOG; TCF3.